intermembrane space assembly pathway of mitochondrial protein import
Homo sapiens, Rat Genome Database Pathway Ontology annotations

The mitochondrial intermembrane space assembly pathway (MIA) delivers the resident proteins of this mitochondrial localization.

Identifier: PW:0002139
Parent terms: is a mitochondrial protein import pathway
Evidence codes: TAS traceable author statement

Genes annotated directly (3):
- CHCHD4 (coiled-coil-helix-coiled-coil-helix domain containing 4): TAS PMID:26214018
- TOMM40 (translocase of outer mitochondrial membrane 40): TAS PMID:25633533
- GFER (growth factor, augmenter of liver regeneration): TAS PMID:26214018
